# GOBP_RESPONSE_TO_ALDOSTERONE

Organism: Mus musculus
Source: MSigDB 2026.2.Mm, GO biological process

response to aldosterone

Members (16):
- Scnn1a (sodium channel, nonvoltage-gated 1 alpha)
- Cybb (cytochrome b-245, beta polypeptide)
- Card9 (caspase recruitment domain family, member 9)
- Slc12a3 (solute carrier family 12, member 3)
- Sgk1 (serum/glucocorticoid regulated kinase 1)
- Rpl27 (ribosomal protein L27)
- Wnk4 (WNK lysine deficient protein kinase 4)
- Inhba (inhibin beta-A)
- Cyba (cytochrome b-245, alpha polypeptide)
- Hcn2 (hyperpolarization-activated, cyclic nucleotide-gated K+ 2)
- Stk39 (serine/threonine kinase 39)
- Nr3c2 (nuclear receptor subfamily 3, group C, member 2)
- Scnn1g (sodium channel, nonvoltage-gated 1 gamma)
- Pf4 (platelet factor 4)
- Scnn1b (sodium channel, nonvoltage-gated 1 beta)
- Crh (corticotropin releasing hormone)

Exact source: GO:1904044
